Phenotype: abdominal 1 ventral longitudinal muscle cell
Species: Drosophila melanogaster
Database: FlyBase phenotype annotations (phenotypic class, or the anatomical structure affected)
Description: Any muscle cell (FBbt:00005074) that is part of some abdominal 1 ventral longitudinal muscle (FBbt:00058472).
Identifier: FBbt:00000650
Synonyms: A1 VL cell
Parent terms: is a A1-7 ventral longitudinal muscle cell; is a abdominal 1 longitudinal muscle cell; part of abdominal 1 ventral longitudinal muscle
Child terms with annotated genes: muscle cell of abdominal 1 ventral longitudinal muscle 1 (1); muscle cell of abdominal 1 ventral longitudinal muscle 2 (1); muscle cell of abdominal 1 ventral longitudinal muscle 4 (2)

Genes whose perturbation gives this phenotype (1):
- insc (inscuteable): insc<3> PMID:9347916

Further genes annotated to more specific terms (2):
numb, rho
